# SUPV3L1

Organism: Homo sapiens
Source: Harmonizome dataset Pathway Commons Protein-Protein Interactions
Set type: interacting protein
Association: protein-protein associations from low-throughput or high-throughput protein-protein interaction data
Measurement: association by data aggregation

suppressor of var1, 3-like 1 (S. cerevisiae).  (NCBI Entrez Gene Database, 6832)

Genes (956):
ETV6, TUBA3E, NUDT21, PRORP, EIF2S2, LETM1, SUCLA2, RBM3, PDK3, PSPC1, NBN, FHOD1, TRAP1, MCAT, SRSF9, GCN1, HSP90AB1, DYNC1H1, SCYL2, MRPL32, EHD4, ARHGEF1, SEC23B, ASPH, DMAP1,
IMPDH2, PSMD2, USP10, KPNA2, MAP4, CWF19L1, MRPL20, TSLIG3B, IK, BAZ1A, RPS11, DNAJC9, FLAD1, RPL24, UCHL5, SUB1, MRPL41, CPSF1, SHROOM3, RRP12, ARHGEF2, EML4, COQ8A, SLC25A3, BZW1,
HNRNPLL, RCOR1, PEG3, DHX30, MRPS21, SETX, MRPS27, MTA2, MRPS31, RBM17, SNRPB2, CSNK2B, ATP5PD, NUP37, EIF3I, MRPS14, DHX8, LRPPRC, POLD1, CDK1, NME4, DDX1, SART1, BCL7C, LRRC59,
YME1L1, SRP14, MRPS16, HSPA9, TWF1, DHRS2, MRPS26, LIMS1, NELFB, OAT, ELAVL1, CCNB1, SRP54, DCTN1, RPS3, HNF4A, SMN2, GSDME, MRPS17, DKC1, RFC4, CCDC124, NCAPH, DDX5, PIK3R4,
SNRPA, MRPL1, PARS2, ACTR2, PSMC4, SLC25A12, CSK, NOC4L, HADHA, EPS8L2, TRUB2, THOC2, RPP30, RUVBL1, HNRNPA3, RPS7, DDX19B, HMGB1, NMT1, DDX3X, ACTL6A, RANGAP1, MRPS10, DDX55, SPATS2L,
ACTB, RAD21, SLC25A10, GTPBP1, SRSF3, OXA1L, CTTN, RPS26, EPRS1, RARS2, MRPS34, MRPS11, SF3B1, STRAP, LSM14A, NCOR1, PSMC1, MRPL48, SRSF2, EHD1, MED4, POLE, XRCC5, HNF1A, AP2M1,
ARF4, CDK9, MRPS24, UPF2, SMARCAD1, MRPL18, LRRC47, MYO15B, MARCKS, PEG10, EXOC2, EXOC1, COPG2, SMARCB1, FEN1, POLRMT, SRSF5, NUP155, EIF3H, ATM, NONO, KIFBP, CPT2, NME1, PCBP2,
XPO6, UBAP2L, INTS12, TUBB1, MRPS6, RPL17, UBC, UBL4A, PAK4, SDHA, SMC2, MOV10, SPTBN1, GTF3C2, ESF1, EXOSC6, NOLC1, RBM10, SF3B4, KTI12, FYTTD1, TRIM28, FASTKD2, NARS1, H1-2,
MRPL9, BRD8, POGZ, AIMP1, SRSF1, WDR5, SRSF7, RSL1D1, PMPCB, PPP1CA, ANAPC1, HKDC1, DNAJA1, BLM, KMT2D, RAD50, G3BP2, SGPL1, EIF4A1, MRPS25, HNRNPD, FBL, DBT, SMARCD1, ZNF326,
MRPL24, TUBGCP3, MRPS23, MRPL49, GATAD2A, RBM4, PGAM5, LRRC40, MSH2, DNAJA3, ZC3H4, PNPT1, HSPA8, PRMT1, CDC23, TJP2, PHGDH, SMC3, GTF2I, DDX39B, RPUSD4, RPS24, DDX47, CSDE1, ISCA1,
RBM45, CAPRIN1, SLC25A4, TMLHE, NSUN2, TEFM, YBX3, HDHD5, SLC25A11, ALDH1B1, RPS2, POLR3D, TRIP13, PSMC5, HNRNPAB, MAP2K7, SUGT1, MRPL44, RPL27A, ETFA, MCU, RPL36, STAG1, CIRBP, HSP90AA1,
EEFSEC, MRPL15, ERAL1, SPTAN1, SND1, PUSL1, SNRPD2, TFB1M, RPL12, EIF4G2, RPL22, SLC25A18, CDK12, CHCHD1, TSN, COPG1, SHMT2, SCAF4, MALSU1, PABPN1, GTF3C1, RPL19, EIF3G, MATR3, HNRNPA1,
MRPL19, VASP, ORC2, ATP5PB, DIAPH3, DPY30, STOML2, ABCF3, RPS18, KPNA1, GATAD2B, POP1, HARS2, TMEM214, PWP1, MRPS28, MARS1, LUC7L3, SEPTIN9, SMARCA2, TLN1, HSPA5, IPO9, MRPS7, TRIP12,
RPL23A, MRPL27, RPLP0, HIRA, KIF21A, HSD17B10, RFC3, MRPL13, TOP1, PELP1, NCAPD2, AFG3L2, SNRPD3, EIF3C, BTAF1, INTS13, MBD3, INTS3, GEMIN4, SNUPN, MRPL21, CPSF3, GTPBP4, MLKL, DPF2,
NOP9, DUS3L, ACTR1A, ABT1, ZC3H15, MRPL3, NDUFS3, PLEC, DDX46, PHB1, LUC7L, RPL38, DDX42, DOCK1, ATP5MG, WDR33, GTPBP10, FUBP1, UQCRC2, PRPF8, SERBP1, KIF11, VRK1, COPA, ACAD9,
DDX28, AURKB, SSBP1, PRP4K, SNW1, NSF, MRPS2, MMUT, RPL4, AFG2B, PPP2R1B, PARVB, CCT8, AHNAK, HNRNPM, CHD8, ABCF1, RBBP5, DDX19A, RPL8, PRPF40A, XRN2, FASN, NSUN4, RPS6KB2,
POLR1C, CAPG, POLR3A, PPP2R1A, PLOD1, API5, CHERP, UQCRFS1, ATAD3B, MTREX, HEXIM2, TUBG1, CPSF4, PSMC3, TUFM, RTRAF, OXSR1, PIP4K2A, NCAPG, MTRES1, MICU1, BCAS2, ALDH2, TRMT6, GSPT1,
CPSF7, TFB2M, PLK1, DCTN2, PARP4, RUVBL2, TJP1, PAK1, CNP, CCT6A, QARS, MRPL37, RPS15A, ZNF787, SF3B2, SMU1, IPO5, EIF2S1, MCCC2, CCAR1, DIAPH1, RPS9, SEPTIN7, PNN, LRWD1,
RPS4X, FIP1L1, CLPB, BCLAF1, KIF27, RPL23, SRP19, DDX39A, SLC25A5, ADNP, DHX15, MRPL40, DIDO1, FXR1, MRPS22, GNA14, ACIN1, SFXN1, ATR, MRPS5, SRP9, RBMX, MRM1, ENAH, EIF4A3,
DOCK2, MTIF2, NR2C2, CSTF3, PUS1, MRPL17, ARAP1, DHX38, COPS3, ANLN, NDUFS1, NIPSNAP1, CUL1, PMPCA, GTF3C3, BZW2, MAGED2, P4HB, MTPAP, SMC1A, TUBGCP2, PSMC6, COPB2, NFIC, PABPC1,
MAP2K2, ATRX, MRRF, RPS6, MRPS35, SRRM1, RPS8, AGK, MRPL46, SRRM2, RALY, AP2A1, CHEK1, TFPI, COPB1, TOX4, RPS17, RACGAP1, HSDL2, GRPEL1, HNRNPC, ECH1, DARS1, TRMT61A, TRUB1,
AIMP2, KIF4A, NME2, TUBB, TUBA1C, EIF4B, DHX16, TAF15, HBS1L, UBE2Q1, RNF2, DDX23, PTBP1, EEF1A1, SQSTM1, EIF2S3, NUDC, NR2F6, CDC16, SEH1L, FANCI, MRPL54, CCT7, HNRNPF, XRCC6,
TUBB4B, RPS10, PSMD1, HNRNPA0, HDAC2, METTL17, GRSF1, MAP2K3, HLTF, NDUFS8, OLA1, AASS, IARS1, CTNNA1, SLIRP, RFC2, MORF4L2, IMP3, EIF5B, FERMT1, DNAJC13, METTL13, MRPL28, AIFM1, ATAD3A,
MRPL47, GULP1, CCNT1, EXOSC10, ILF3, SRP72, ARCN1, SMC4, LDLRAP1, RTCB, NDUFAF3, TARDBP, EIF3A, EIF3D, C1QBP, PSMD3, CAND1, CAPZA1, COPS5, VPS33B, KPNB1, NIPBL, ATP5F1C, CCT5, INTS1,
PFKM, SRP68, ZC3HAV1, ZNF638, MCM3, KHSRP, SMARCA5, NUCLEOLIN, SNRPE, GADD45GIP1, NDUFV1, VDAC3, EXOSC4, TBL1XR1, NSUN5, HSPB1, DEPDC7, SMARCC1, LMNA, ANXA7, TUBA4A, MRPL16, TSG101, CPSF6, FASTKD1,
TARS2, NR2F2, MRPL39, MAD1L1, ATP5F1A, CDKN2AIP, G3BP1, SMARCE1, CHD7, POLDIP2, MRPS18A, ERLIN2, SLC25A6, MRPL2, AFG2A, PUM2, MRE11, ASF1A, RPL13, EXOC7, TUBB3, EWSR1, USP39, EIF3L, RPS29,
ALDH1L2, RPL31, IQGAP1, SRSF11, TTK, ALYREF, GLDC, MYH9, ABCB7, THRAP3, POP5, IGF2BP2, MRPS18B, DLD, RBBP7, CLP1, UBA5, AP1B1, LARP1, EFTUD2, TAOK1, DDX21, BYSL, DNM1L, FARS2,
PDLIM7, POLR2E, WAPL, SLC25A1, PCCB, RPN1, SFPQ, SYNCRIP, EXOC4, POLR3C, RBM39, H3-3A, RPS4Y1, HK1, MRPL55, DDX54, HS2ST1, RIOK1, RPS14, ARID1A, ILK, PRKDC, CHD1L, RPS13, BUB1,
RBFA, RBM42, FARP1, SNRPD1, PTCD3, PAXIP1, PRDX4, BRIX1, PSMC2, PARVA, DAZAP1, MMAB, NELFA, RARS1, PSMD11, POLR2C, DDX41, ACADVL, CPSF2, CLPX, RPL7A, UBE2M, LUC7L2, AARS2, PDCD6IP,
ME2, SNRNP200, ORC3, NCOR2, PPP1R10, RPS19, AQR, DDX6, GEMIN5, NDUFA13, HSPD1, PHB2, MRPS15, AP3B1, MRPS12, DDX17, UBE2N, GTF3C4, HNRNPR, PTCD1, EXOC5, SMCHD1, CDC27, VARS2, PRKAG1,
MCM5, GLUD1, CHD3, MRPL4, EIF4E, SEC31B, CHD4, MRPL14, EXOC3, EIF4G1, LONP1, POLR2B, MORF4L1, CKAP5, IGF2BP3, RPS12, WIZ, HNRNPA2B1, VDAC1, KARS1, CNOT1, SF3A1, RAD18, PUS7, DYNC1LI2,
HIP1R, VIM, PSMD12, SSB, SRSF6, MRPL10, CCT2, KHDRBS1, PCF11, THOC1, DSP, SUMO2, RFC5, PFKP, NDUFS2, RPL26, MRPL50, COX4I1, TSLIG3A, HNRNPL, TCP1, HSPA12A, ACOT9, RBM14, RPL35,
HMGB2, HTATSF1, ARF5, PRPF6, RIF1, SHOC2, BUB1B, EIF3E, SRSF4, TAF12, MYBBP1A, NGRN, SF3B3, RCC1, EIF4H, DBR1, CCT4, RPL5, RANBP2, PYCR2, ADAP1, TAF9, TRMT10C, NDC80, AURKA,
SF3A3, RPUSD3, RBM15, PRPF19, PURA, NUF2, ATP5F1B, YY1, HEXIM1, KDM1A, TSR1, RPS6KA4, MRPL22, SNRPC, MRM3, PLRG1, MRPL43, MRPS9, MDN1, UQCRC1, BUB3, HDLBP, POLR2A, TRMT2A, ECI1,
CDK3, NELFCD, RPS28, CPNE3, SMARCC2, TMPO, MRPL11, EBNA1BP2, MLH1, TIMM21, PRDX5, ILF2, DHX9, ROCK2, HNRNPU, CDC5L, PSMD13, YARS2, EHHADH, ETF1, U2AF2, NIBAN2, PGD, GUF1, APEX1,
TIAL1, H4C6, SF3B5, TFAM, ARFGEF2, HMGB3, RCC1L, UPF1, RNMT, RPS23, NACC1, USP48, RPS25, HNRNPK, CSE1L, HSP90B1, PECR, WDR18, MVP, MRPL12, SRPRA, PKN2, IMMT, HNRNPDL, MOGS,
HNRNPH1, BABAM1, KIF2C, COPS6, RAE1, IGF2BP1, RPS3A, TRMT112, U2AF1, HSPA1B, APBB1IP, SNRNP70, CDC73, FUS, MSH6, SNRNP40, SYMPK, MRPS30, THNSL1, EMG1, PICALM, ALDH18A1, PKP3, EIF3F, SLC25A13,
DDX18, DAP3, NUP153, YTHDC2, CUL3, PBRM1, ARRB1, MTG1, USP7, CCT3, PUF60, RPL3, NOA1, GPKOW, U2SURP, FN1, AKAP8, EPPK1, MRPL51, DNM2, DRG1, UNC45A, TWNK, MRPL58, NDUFA9,
ACLY, SARS2, MPHOSPH10, RING1, HDAC1, HELLS

Link: http://www.ncbi.nlm.nih.gov/gene/6832
